GO term: cardiac muscle tissue regeneration
Species: Rattus norvegicus
Database: Gene Ontology annotations
Description: The regrowth of cardiac muscle tissue to repair injured or damaged muscle fibers in the postnatal stage.
Identifier: GO:0061026
Parent terms: is a tissue regeneration
Aspect: biological process
Evidence codes: IEA electronic annotation; ISO sequence orthology; ISS sequence or structural similarity

Genes annotated directly (4):
- Yap1 (Yes1 associated transcriptional regulator): involved in, ISO
- Abcg2 (ATP binding cassette subfamily G member 2): acts upstream of or within, ISO
- Erbb4 (erb-b2 receptor tyrosine kinase 4): involved in, ISS; ISO
- Gata4 (GATA binding protein 4): involved in, IEA; ISO
